Cholesterol synthesis (Chole synth)
Therapeutic Target Database, successful target



Drugs by highest clinical status
Approved: Bempedoic acid (inhibitor)
